Organism: Homo sapiens
Source: Enrichr library ARCHS4 TFs Coexp
Set type: genes whose expression correlates most with the named gene across public RNA-seq samples
Resource: http://amp.pharm.mssm.edu/archs4

Genes (299):
ADA, ADAM28, ADCY7, ADGRG5, ADPGK, ADPRH, AIF1, AIP, AKAP17A, AKNA, ALOX5, AMIGO3, APBB1IP, ARHGAP17, ARHGAP27, ARHGAP30, ARHGAP4, ARHGAP45, ARPC2, ATP2A3, BANK1, BCL2, BLK, BLNK, BMF,
BTK, BTLA, C1orf162, CARD11, CARMIL2, CCDC50, CCDC69, CCDC88B, CCR7, CD180, CD19, CD22, CD300C, CD37, CD38, CD40, CD48, CD53, CD74, CD79A, CD80, CD83, CD86, CH507-9B2.1, CIITA,
CLASRP, CLEC17A, CLEC2D, CLECL1, CNPY3, CNTRL, CORO1A, CR2, CRTC2, CSK, CST3, CYB561A3, CYBA, CYBC1, CYTH1, CYTH4, DBNL, DCANP1, DENND1C, DENND4B, DOCK10, DOCK2, DOCK8, DUSP2, DUSP5,
EDEM1, FAM53B, FCER1G, FCER2, FCGR2B, FCHSD2, FCMR, FCRL1, FCRL3, FCRLA, FERMT3, FGD2, FLT3, FMNL1, FNBP1, FUT7, GAPT, GGA2, GGA3, GMIP, GPR132, GPR183, GPX1, GRB2, GRK2,
HCLS1, HERPUD1, HLA-A, HLA-B, HLA-DMA, HLA-DMB, HLA-DOA, HLA-DOB, HLA-DPA1, HLA-DPB1, HLA-DQA1, HLA-DQA2, HLA-DQB1, HLA-DRA, HLA-DRB1, HLA-DRB3, HLA-DRB4, HVCN1, ICOSLG, IFNA2, IFNAR2, IFNLR1, IGHD, IGHJ1, IGHM,
IKZF1, IKZF3, IL10RA, IL3RA, IL4R, INPP5D, IRF4, IRF5, IRF7, ISG20, ITSN2, KCNE5, KCNG2, KCNN4, KCTD5, KIAA0040, KLF13, LAP3, LAPTM5, LAT2, LCP1, LGALS9, LILRA4, LILRB1, LILRB4,
LPXN, LSP1, LY75, LY86, LYN, MAN2B1, MAP3K8, MAP4K1, MAPKAPK2, MCOLN2, MGAT1, MICAL1, MOB3A, MPEG1, MRTFA, MS4A1, MX1, MYD88, MYO1G, MYO9B, NAGK, NAPSB, NCF1C, NCKAP1L, NFKB1,
NFKB2, NFKBID, NFKBIE, NIBAN3, NOD1, NOD2, NRROS, OAS1, OAS2, P2RX1, P2RX5, P2RY10, P2RY14, P2RY8, PARP10, PARVG, PAX5, PDE7A, PIK3AP1, PIK3CD, PIK3R5, PIM3, PLAC8, PLCB2, PLEK,
PLEKHA2, PLEKHO1, PNOC, PPM1J, PPP1R16B, PPP1R9B, PRKCB, PRKCD, PSMB10, PTK2B, PTPN6, PTPRE, PYCARD, RABEP2, RAC2, RAPGEF1, RASAL3, RASGRP2, RASSF5, RCSD1, RELB, RELT, RFTN1, RGS14, RGS19,
RNASE6, RNASET2, RP11-203M5.6, RP11-330H6.5, RP11-564A8.8, RP4-576H24.4, RPS6KA1, RUBCNL, RUNX2, RUNX3, SAMD9L, SAMHD1, SASH3, SCT, SEL1L3, SEMA4A, SEPTIN6, SERPINB8, SH2B3, SH2D3C, SH3BP1, SH3KBP1, SLAMF7, SLC15A3, SMAP2,
SP110, SP140, SPIB, SPNS3, STAT6, STX11, STXBP2, SWAP70, SYK, SYNE3, SYNGR2, SYVN1, TAP1, TAP2, TASL, TEP1, TFEB, TFEC, THEMIS2, TICAM1, TIFAB, TLR10, TLR7, TNF, TNFAIP8,
TNFRSF13C, TNFRSF14, TNFSF13, TNIP1, TRABD, TRADD, TRAF1, TRIM22, TRIM38, TRPM2, TSPAN33, TTC7A, TWF1P1, TYK2, UNC93B1, VAMP1, VAMP8, VAV1, WDFY4, WIPF1, XXBAC-BPG246D15.9, YES1P1, ZBTB32, ZC3H12A

Gene list: IRF8 human tf ARCHS4 coexpression
